Organism: Homo sapiens
Source: Enrichr library Rummagene transcription factors
Set type: gene sets mined from supplementary tables of open-access papers
Resource: https://rummagene.com/

Genes (64):
- ASRGL1 (asparaginase and isoaspartyl peptidase 1)
- CEACAM1 (CEA cell adhesion molecule 1)
- TSPAN1 (tetraspanin 1)
- SCGB2A2 (secretoglobin family 2A member 2)
- CXCL17 (C-X-C motif chemokine ligand 17)
- C4BPA (complement component 4 binding protein alpha)
- DEPTOR (DEP domain containing MTOR interacting protein)
- ATP2C2 (ATPase secretory pathway Ca2+ transporting 2)
- TMEM101 (transmembrane protein 101)
- SPATA18 (spermatogenesis associated 18)
- VTCN1 (V-set domain containing T cell activation inhibitor 1)
- SLPI (secretory leukocyte peptidase inhibitor)
- IL20RA (interleukin 20 receptor subunit alpha)
- ELAPOR1 (endosome-lysosome associated apoptosis and autophagy regulator 1)
- FXYD3 (FXYD domain containing ion transport regulator 3)
- AGR2 (anterior gradient 2, protein disulphide isomerase family member)
- PSG3 (pregnancy specific beta-1-glycoprotein 3)
- SLC40A1 (solute carrier family 40 member 1)
- POC1B-GALNT4 (POC1B-GALNT4 readthrough)
- GALNT4 (polypeptide N-acetylgalactosaminyltransferase 4)
- CA8 (carbonic anhydrase 8 (inactive))
- UPK1B (uroplakin 1B)
- SPDEF (SAM pointed domain containing ETS transcription factor)
- STXBP6 (syntaxin binding protein 6)
- PSG6 (pregnancy specific beta-1-glycoprotein 6)
- NT5E (5'-nucleotidase ecto)
- SOX17 (SRY-box transcription factor 17)
- TMC5 (transmembrane channel like 5)
- ENTREP1 (endosomal transmembrane epsin interactor 1)
- ESR1 (estrogen receptor 1)
- LRG1 (leucine rich alpha-2-glycoprotein 1)
- MNX1 (motor neuron and pancreas homeobox 1)
- HGD (homogentisate 1,2-dioxygenase)
- FAM110C (family with sequence similarity 110 member C)
- PSG8 (pregnancy specific beta-1-glycoprotein 8)
- ERMN (ermin)
- SPECC1 (sperm antigen with calponin homology and coiled-coil domains 1)
- AR (androgen receptor)
- MLPH (melanophilin)
- GGTA1 (glycoprotein alpha-galactosyltransferase 1 (inactive))
- CCNA1 (cyclin A1)
- PSG1 (pregnancy specific beta-1-glycoprotein 1)
- PSG4 (pregnancy specific beta-1-glycoprotein 4)
- PSG9 (pregnancy specific beta-1-glycoprotein 9)
- PIGR (polymeric immunoglobulin receptor)
- CA12 (carbonic anhydrase 12)
- CEACAM5 (CEA cell adhesion molecule 5)
- ANO1 (anoctamin 1)
- EYA2 (EYA transcriptional coactivator and phosphatase 2)
- ANKRD35 (ankyrin repeat domain 35)
- GCNT3 (glucosaminyl (N-acetyl) transferase 3, mucin type)
- PGR (progesterone receptor)
- PSG7 (pregnancy specific beta-1-glycoprotein 7)
- SCGB2A1 (secretoglobin family 2A member 1)
- TFF3 (trefoil factor 3)
- ENTPD3 (ectonucleoside triphosphate diphosphohydrolase 3)
- UBXN10 (UBX domain protein 10)
- ST6GALNAC1 (ST6 N-acetylgalactosaminide alpha-2,6-sialyltransferase 1)
- SERINC2 (serine incorporator 2)
- CEACAM6 (CEA cell adhesion molecule 6)
- HLA-DMB (major histocompatibility complex, class II, DM beta)
- CEACAM7 (CEA cell adhesion molecule 7)
- PLPP2 (phospholipid phosphatase 2)
- PRR15 (proline rich 15)

Gene set: PMC4011582-oncotarget-05-1052-s002.docx-3-Downregulated In CTCFL BORIS High 1 CTCFL
Study: PMC4011582
